GO term: sialyltransferase activity
Species: Drosophila melanogaster
Database: Gene Ontology annotations
Description: Catalysis of the transfer of sialic acid to an acceptor molecule, typically the terminal portions of the sialylated glycolipids (gangliosides) or to the N- or O-linked sugar chains of glycoproteins.
Identifier: GO:0008373
Parent terms: is a glycosyltransferase activity
Child terms with annotated genes: beta-galactoside alpha-2,6-sialyltransferase activity (1)
Aspect: molecular function
Evidence codes: IEA electronic annotation

Genes annotated directly (1):
- SiaT (Sialyltransferase): enables, IEA
